Organism: Homo sapiens
Source: miEAA, miRTarBase mature

microRNAs (1):
hsa-miR-335-5p

microRNA set: SERINC2
